GO term: glycerophosphodiester transmembrane transporter activity
Species: Saccharomyces cerevisiae S288C
Database: Gene Ontology annotations
Description: Enables the transfer of glycerophosphodiesters from one side of a membrane to the other. Glycerophosphodiesters are small molecules composed of glycerol-3-phosphate and an alcohol, for example, glycerophosphoinositol.
Identifier: GO:0001406
Parent terms: is a organophosphate ester transmembrane transporter activity
Aspect: molecular function
Evidence codes: IDA direct assay; IEA electronic annotation; IMP mutant phenotype

Genes annotated directly (1):
- GIT1 (Git1p): enables, IDA PMID:16924500; IMP PMID:9691030; IEA
